Organism: Xenopus laevis
Source: Gene Ontology annotations
Aspect: biological process
Evidence codes: IEA electronic annotation; ISS sequence or structural similarity

Genes annotated directly: acts upstream of or within, IEA (4):
ccp110.S cntrob.L KIAA0753.S ccp110.L

Genes annotated directly: acts upstream of or within, ISS (6):
cep152.L, cep44.L, cep63.L, plk4.L, poc1b.L, sass6.L

Further genes annotated to more specific terms (1):
poc5.L

GO term: centriole replication
The cell cycle process in which a daughter centriole is formed perpendicular to an existing centriole. An immature centriole contains a ninefold radially symmetric array of single microtubules; mature centrioles consist of a radial array of nine microtubule triplets, doublets, or singlets depending upon the species and cell type. Duplicated centrioles also become the ciliary basal body in cells that form cilia during G0.
Identifier: GO:0007099
Synonyms: centriole duplication
Parent terms: is a cell cycle process; is a centriole assembly; part of centrosome duplication
Child terms with annotated genes: centriole elongation (1)
